Organism: Rattus norvegicus
Source: Rat Genome Database disease ontology annotations
Evidence codes: IDA direct assay; IEP expression pattern; IMP mutant phenotype; ISO sequence orthology

Genes annotated directly (34):
- Becn1 (beclin 1): treatment, ISO PMID:22850625
- Il4 (interleukin 4): treatment, IEP PMID:24876883
- Kmo (kynurenine 3-monooxygenase): disease progression, IMP PMID:28398044; ISO PMID:26752518
- Faslg (Fas ligand): ISO PMID:15797225 | severity, ISO PMID:15797225
- Jak1 (Janus kinase 1): treatment, IEP PMID:21369693
- Mir155 (microRNA 155): ISO PMID:30497068 | treatment, ISO PMID:29937734
- Tnfrsf1b (TNF receptor superfamily member 1B): IEP PMID:15164724
- Tnfrsf1a (TNF receptor superfamily member 1A): IEP PMID:15164724
- Ednra (endothelin receptor type A): treatment, IMP PMID:12799311
- Hspa5 (heat shock protein family A (Hsp70) member 5): IEP PMID:26464680
- Ptafr (platelet-activating factor receptor): treatment, IDA PMID:21633536
- Hmgb1 (high mobility group box 1): treatment, IMP PMID:23706497
- Serpinf1 (serpin family F member 1): IEP PMID:10360224
- Parp1 (poly (ADP-ribose) polymerase 1): ISO PMID:16127429
- Icam1 (intercellular adhesion molecule 1): treatment, IEP PMID:23706497; IMP PMID:10201790
- Tnf (tumor necrosis factor): IEP PMID:12845374; IEP PMID:15164724
- Serpinc1 (serpin family C member 1): treatment, ISO PMID:19546838
- Proc (protein C, inactivator of coagulation factors Va and VIIIa): treatment, ISO PMID:19680809
- Atp2a2 (ATPase sarcoplasmic/endoplasmic reticulum Ca2+ transporting 2): treatment, IEP PMID:18416460
- Kras (KRAS proto-oncogene, GTPase): IEP PMID:8913708
- Lamp2 (lysosome associated membrane protein 2): ISO PMID:22850625
- Bcl2l1 (Bcl2-like 1): IEP PMID:19331832
- Procr (protein C receptor): IEP PMID:25688263 | treatment, IDA PMID:24749346
- Reg3b (regenerating family member 3 beta): IEP PMID:11066135
- Fas (Fas cell surface death receptor): ISO PMID:15797225 | severity, ISO PMID:15797225
- Cdkn1a (cyclin-dependent kinase inhibitor 1A): IEP PMID:10451498
- Serping1 (serpin family G member 1): IEP PMID:10360224
- Gss (glutathione synthetase): IEP PMID:17897920
- Map1lc3a (microtubule-associated protein 1 light chain 3 alpha): treatment, ISO PMID:22850625
- Il10 (interleukin 10): IEP PMID:19399939 | treatment, IEP PMID:25323753
- Spink1 (serine peptidase inhibitor, Kazal type 1): treatment, IDA PMID:15765407
- Vwf (von Willebrand factor): IEP PMID:17708840
- Mdm2 (MDM2 proto-oncogene): IEP PMID:19850968
- Reg1a (regenerating family member 1 alpha): IEP PMID:1985964 | severity, IMP PMID:19129610

Disease: Acute Experimental Pancreatitis
Acute inflammation of the pancreas induced experimentally in laboratory animals.
Identifier: DOID:9007558
Parent terms: is a acute pancreatitis; is a Experimental Pancreatitis
